apical constriction involved in gastrulation
Caenorhabditis elegans, Gene Ontology annotations

The actin-mediated process that results in the contraction of the apical end of a polarized columnar epithelial cell, contributing to the process of gastrulation.

Identifier: GO:0003384
Parent terms: is a apical constriction; part of epithelial cell morphogenesis involved in gastrulation
Aspect: biological process
Evidence codes: IGI genetic interaction; IMP mutant phenotype

Genes annotated directly (2):
- mrck-1 (Serine/threonine-protein kinase mrck-1;non-specific serine/threonine protein kinase): involved in, IMP PMID:27451898; IMP PMID:36854301
- hmr-1 (Cadherin-related hmr-1): involved in, IGI with sax-7 PMID:20515680
